GO term: negative regulation of auxin metabolic process
Species: Arabidopsis thaliana
Database: Gene Ontology annotations
Description: Any process that decreases the frequency, rate or extent of the chemical reactions and pathways involving auxins, plant hormones that regulate aspects of plant growth.
Identifier: GO:0090356
Synonyms: negative regulation of auxin metabolism
Parent terms: is a negative regulation of hormone metabolic process; is a regulation of auxin metabolic process
Regulates: negatively regulates auxin metabolic process
Child terms with annotated genes: negative regulation of auxin biosynthetic process (1)
Aspect: biological process
Evidence codes: IBA biological aspect of ancestor; IMP mutant phenotype

Genes annotated directly (3):
- SPL10 (squamosa promoter binding protein-like 10): acts upstream of or within, IMP PMID:31649122 | involved in, IBA
- SPL11 (squamosa promoter-like 11): acts upstream of or within, IMP PMID:31649122 | involved in, IBA
- SPL2: acts upstream of or within, IMP PMID:31649122 | involved in, IBA

Further genes annotated to more specific terms (1):
AT1G80360
